Gene set: cap1
Organism: Homo sapiens
Source: Harmonizome dataset GeneRIF Biological Term Annotations
Set type: biological term
Association: gene-biological term associations from literature-supported statements describing functions of genes
Measurement: association by literature curation
CAP, adenylate cyclase-associated protein 1 (yeast). The protein encoded by this gene is related to the S. cerevisiae CAP protein, which is involved in the cyclic AMP pathway. The human protein is able to interact with other molecules of the same protein, as well as with CAP2 and actin. Alternatively spliced transcript variants have been identified. [provided by RefSeq, Jul 2008] (NCBI Entrez Gene Database, 10487)

Genes (4):
CAP1, CFL1, NCK2, RETN
